Organism: Homo sapiens
Source: miEAA, GO Annotations indirect mature

microRNAs (62):
hsa-miR-1250-3p, hsa-miR-548bb-3p, hsa-miR-103a-3p, hsa-let-7e-5p, hsa-miR-548d-3p, hsa-miR-548z, hsa-miR-4659a-5p, hsa-miR-423-5p, hsa-miR-338-3p, hsa-miR-607, hsa-miR-503-5p, hsa-miR-1827, hsa-miR-4289, hsa-miR-6720-5p, hsa-miR-7159-3p, hsa-miR-1256, hsa-miR-106a-3p, hsa-miR-6510-5p, hsa-miR-4649-3p, hsa-miR-7112-3p, hsa-miR-6512-3p, hsa-miR-374b-3p, hsa-miR-505-3p, hsa-miR-6838-5p, hsa-miR-5007-3p,
hsa-miR-4711-5p, hsa-miR-646, hsa-miR-4524a-5p, hsa-miR-548b-3p, hsa-miR-548t-3p, hsa-miR-6836-5p, hsa-miR-6132, hsa-miR-4310, hsa-miR-4524b-5p, hsa-miR-548ac, hsa-miR-15a-5p, hsa-miR-622, hsa-miR-3611, hsa-miR-374c-3p, hsa-miR-4659b-5p, hsa-miR-744-5p, hsa-miR-7157-5p, hsa-miR-10b-3p, hsa-miR-195-5p, hsa-miR-548aa, hsa-miR-497-5p, hsa-miR-548h-3p, hsa-miR-15b-5p, hsa-miR-1208, hsa-miR-548ap-3p,
hsa-miR-4776-3p, hsa-miR-4530, hsa-miR-107, hsa-miR-891b, hsa-miR-16-5p, hsa-miR-320a-3p, hsa-miR-21-3p, hsa-miR-26b-5p, hsa-miR-5590-5p, hsa-miR-4482-3p, hsa-miR-424-5p, hsa-miR-122b-3p

microRNA set: olfactory nerve development (GO:0021553)
